# 4,4'-Dithiodipyridine

Organism: Homo sapiens
Source: DSigDB
Evidence: PubChem bioassay activity

Targets (6):
- TDP1 (tyrosyl-DNA phosphodiesterase 1): Potency 16.3601 uM
- EHMT2 (euchromatic histone lysine methyltransferase 2): Potency 0.5623 uM
- PLK1 (polo like kinase 1): Potency 1.8888 uM
- APOBEC3G (apolipoprotein B mRNA editing enzyme catalytic subunit 3G)
- PRMT1 (protein arginine methyltransferase 1)
- VDR (vitamin D receptor): Potency 31.6228 uM
